Organism: Homo sapiens
Source: miEAA, NPInter precursor

microRNAs (2):
hsa-mir-320a, hsa-mir-122

microRNA set: NONHSAG037173
